NTRK1 (Homo sapiens): relations recorded in curated interaction databases (part 3 of 3)

NTRK1 interacts with PTPN6 (IntAct/BioGRID) [PMID 15557341, 29715200]; PTPN9 (BioGRID) [PMID 25921289]; PTPRB (IntAct) [PMID 19167335]; PTPRC (IntAct) [PMID 19167335]; PTPRF (BioGRID) [PMID 25921289]; PTPRG (IntAct) [PMID 19167335]; PTPRJ (IntAct) [PMID 19167335]; PTPRO (IntAct) [PMID 19167335]; PTPRR (IntAct/BioGRID) [PMID 25921289, 28065597]; PTPRS (BioGRID) [PMID 25921289]; PUF60 (BioGRID) [PMID 25921289]; PUM1 (BioGRID) [PMID 25921289]; PUM2 (BioGRID) [PMID 25921289]; PUM3 (BioGRID) [PMID 25921289]; PURA (BioGRID) [PMID 25921289]; PUS7 (BioGRID) [PMID 25921289]; PXDN (BioGRID) [PMID 25921289]; PYCR1 (BioGRID) [PMID 25921289]; PYCR2 (BioGRID) [PMID 25921289]; PYGB (BioGRID) [PMID 25921289]; QARS1 (BioGRID) [PMID 25921289]; QKI (BioGRID) [PMID 25921289]; QNG1 (BioGRID) [PMID 25921289]; QRICH1 (BioGRID) [PMID 25921289]; RAB11A (BioGRID) [PMID 25921289].
NTRK1 interacts with RAB11FIP1 (IntAct/BioGRID) [PMID 35384245]; RAB11FIP5 (IntAct/BioGRID) [PMID 35384245]; RAB3GAP1 (BioGRID) [PMID 25921289]; RAB3GAP2 (BioGRID) [PMID 25921289]; RAB5C (BioGRID) [PMID 25921289]; RABEP1 (BioGRID) [PMID 25921289]; RABEP2 (BioGRID) [PMID 25921289]; RABGAP1 (BioGRID) [PMID 25921289]; RABGEF1 (BioGRID) [PMID 25921289]; RABL6 (BioGRID) [PMID 25921289]; RACK1 (BioGRID) [PMID 25921289]; RAD21 (BioGRID) [PMID 25921289]; RAD23B (BioGRID) [PMID 25921289]; RAD50 (BioGRID) [PMID 25921289]; RALA (BioGRID) [PMID 25921289]; RALGAPB (BioGRID) [PMID 25921289]; RALY (BioGRID) [PMID 25921289]; RAN (BioGRID) [PMID 25921289]; RANBP1 (BioGRID) [PMID 25921289]; RANBP3 (BioGRID) [PMID 25921289]; RANBP6 (BioGRID) [PMID 25921289]; RANBP9 (BioGRID) [PMID 25921289]; RANGAP1 (BioGRID) [PMID 25921289]; RAP1A (BioGRID/HPRD) [PMID 11466412]; RAP1GDS1 (BioGRID) [PMID 25921289].
NTRK1 interacts with RAPGEF1 (HPRD) [PMID 11466412]; RARA (BioGRID) [PMID 25921289]; RARS1 (BioGRID) [PMID 25921289]; RARS2 (BioGRID) [PMID 25921289]; RASA1 (BioGRID/HPRD) [PMID 8384556, 25921289]; RASA4 (BioGRID) [PMID 25921289]; RASGRF1 (HPRD) [PMID 15513915]; RB1 (BioGRID) [PMID 25921289]; RBBP4 (BioGRID) [PMID 25921289]; RBFOX2 (BioGRID) [PMID 25921289]; RBL1 (BioGRID) [PMID 25921289]; RBM12 (BioGRID) [PMID 25921289]; RBM14 (BioGRID) [PMID 25921289]; RBM15 (BioGRID) [PMID 25921289]; RBM15B (BioGRID) [PMID 25921289]; RBM25 (BioGRID) [PMID 25921289]; RBM26 (BioGRID) [PMID 25921289]; RBM28 (BioGRID) [PMID 25921289]; RBM39 (BioGRID) [PMID 25921289]; RBM4 (BioGRID) [PMID 25921289]; RBM42 (BioGRID) [PMID 25921289]; RBMX (BioGRID) [PMID 25921289]; RCC2 (BioGRID) [PMID 25921289]; RDH11 (BioGRID) [PMID 25921289]; RDX (BioGRID) [PMID 25921289].
NTRK1 interacts with RECQL (BioGRID) [PMID 25921289]; RELA (BioGRID) [PMID 25921289]; REPS1 (BioGRID) [PMID 25921289]; RET (BioGRID) [PMID 25921289]; RFC1 (BioGRID) [PMID 25921289]; RFC3 (BioGRID) [PMID 25921289]; RFC4 (BioGRID) [PMID 25921289]; RFC5 (BioGRID) [PMID 25921289]; RGS19 (BioGRID) [PMID 11251075]; RHOBTB3 (BioGRID) [PMID 25921289]; RHOT1 (BioGRID) [PMID 25921289]; RHOT2 (IntAct/BioGRID) [PMID 25921289, 35384245]; RIC8A (BioGRID) [PMID 25921289]; RIGI (BioGRID) [PMID 32513696]; RINT1 (BioGRID) [PMID 25921289]; RIOK1 (BioGRID) [PMID 25921289]; RNF20 (BioGRID) [PMID 25921289]; RNF214 (BioGRID) [PMID 25921289]; RNF31 (BioGRID) [PMID 25921289]; RNF40 (BioGRID) [PMID 25921289]; RNGTT (BioGRID) [PMID 25921289]; RNH1 (BioGRID) [PMID 25921289]; RNMT (BioGRID) [PMID 25921289]; RNPEP (BioGRID) [PMID 25921289]; RO60 (BioGRID) [PMID 25921289].
NTRK1 interacts with ROCK1 (BioGRID) [PMID 25921289]; ROCK2 (BioGRID) [PMID 25921289]; ROR2 (BioGRID) [PMID 25921289]; RP9 (BioGRID) [PMID 25921289]; RPA1 (BioGRID) [PMID 25921289]; RPAP1 (BioGRID) [PMID 25921289]; RPAP3 (BioGRID) [PMID 25921289]; RPH3A (BioGRID) [PMID 25921289]; RPL10 (BioGRID) [PMID 25921289]; RPL10A (BioGRID) [PMID 25921289]; RPL13 (BioGRID) [PMID 25921289]; RPL13A (BioGRID) [PMID 25921289]; RPL14 (BioGRID) [PMID 25921289]; RPL15 (BioGRID) [PMID 25921289]; RPL17 (BioGRID) [PMID 25921289]; RPL18 (BioGRID) [PMID 25921289]; RPL19 (BioGRID) [PMID 25921289]; RPL29 (BioGRID) [PMID 25921289]; RPL3 (BioGRID) [PMID 25921289]; RPL4 (BioGRID) [PMID 25921289]; RPL5 (BioGRID) [PMID 25921289]; RPL6 (BioGRID) [PMID 25921289]; RPL7 (BioGRID) [PMID 25921289]; RPL7A (BioGRID) [PMID 25921289]; RPL8 (BioGRID) [PMID 25921289].
NTRK1 interacts with RPL9 (BioGRID) [PMID 25921289]; RPL9P7 (BioGRID) [PMID 25921289]; RPL9P8 (BioGRID) [PMID 25921289]; RPLP0 (BioGRID) [PMID 25921289]; RPN1 (BioGRID) [PMID 25921289]; RPN2 (IntAct/BioGRID) [PMID 25921289, 35384245]; RPRD2 (BioGRID) [PMID 25921289]; RPS13 (BioGRID) [PMID 25921289]; RPS2 (BioGRID) [PMID 25921289]; RPS25 (BioGRID) [PMID 25921289]; RPS27A (HPRD) [PMID 16701206]; RPS3 (BioGRID) [PMID 25921289]; RPS3A (BioGRID) [PMID 25921289]; RPS4X (BioGRID) [PMID 25921289]; RPS5 (BioGRID) [PMID 25921289]; RPS6 (BioGRID) [PMID 25921289]; RPS6KA1 (BioGRID) [PMID 25921289]; RPS6KA3 (BioGRID) [PMID 25921289]; RPS8 (BioGRID) [PMID 25921289]; RPS9 (BioGRID) [PMID 25921289]; RPSA (BioGRID) [PMID 25921289]; RPTOR (BioGRID) [PMID 25921289]; RRBP1 (BioGRID) [PMID 25921289]; RRM1 (BioGRID) [PMID 25921289]; RRM2 (BioGRID) [PMID 25921289].
NTRK1 interacts with RRP12 (BioGRID) [PMID 25921289]; RRP1B (BioGRID) [PMID 25921289]; RSBN1L (BioGRID) [PMID 25921289]; RSL1D1 (BioGRID) [PMID 25921289]; RSRC1 (BioGRID) [PMID 25921289]; RSRC2 (BioGRID) [PMID 25921289]; RTCB (BioGRID) [PMID 25921289]; RTF1 (BioGRID) [PMID 25921289]; RTL1 (BioGRID) [PMID 25921289]; RTN4 (BioGRID) [PMID 25921289]; RTRAF (BioGRID) [PMID 25921289]; RUFY1 (BioGRID) [PMID 25921289]; RUFY3 (BioGRID) [PMID 25921289]; RUVBL1 (BioGRID) [PMID 25921289]; RUVBL2 (BioGRID) [PMID 25921289]; S100A9 (BioGRID) [PMID 25921289]; SACM1L (BioGRID) [PMID 25921289]; SAE1 (BioGRID) [PMID 25921289]; SAFB (BioGRID) [PMID 25921289]; SAMHD1 (BioGRID) [PMID 25921289]; SAP30BP (BioGRID) [PMID 25921289]; SARM1 (BioGRID) [PMID 25921289]; SARS1 (BioGRID) [PMID 25921289]; SARS2 (BioGRID) [PMID 25921289]; SART1 (BioGRID) [PMID 25921289].
NTRK1 interacts with SART3 (BioGRID) [PMID 25921289]; SBF1 (BioGRID) [PMID 25921289]; SBF2 (BioGRID) [PMID 25921289]; SBNO1 (BioGRID) [PMID 25921289]; SCAF8 (BioGRID) [PMID 25921289]; SCAMP3 (BioGRID) [PMID 25921289]; SCARB2 (BioGRID) [PMID 25921289]; SCCPDH (BioGRID) [PMID 25921289]; SCFD1 (IntAct/BioGRID) [PMID 25921289, 35384245]; SCO2 (IntAct/BioGRID) [PMID 35384245]; SCRIB (IntAct/BioGRID) [PMID 25921289, 35384245]; SCYL1 (BioGRID) [PMID 25921289]; SCYL2 (BioGRID) [PMID 25921289]; SDAD1 (BioGRID) [PMID 25921289]; SDF4 (IntAct/BioGRID) [PMID 35384245]; SDHA (BioGRID) [PMID 25921289]; SEC16A (BioGRID) [PMID 25921289]; SEC23A (IntAct/BioGRID) [PMID 25921289, 35384245]; SEC23B (IntAct/BioGRID) [PMID 25921289, 35384245]; SEC23IP (IntAct/BioGRID) [PMID 25921289, 35384245]; SEC24A (IntAct/BioGRID) [PMID 25921289, 35384245]; SEC24B (IntAct/BioGRID) [PMID 25921289, 35384245]; SEC24C (BioGRID) [PMID 25921289]; SEC24D (BioGRID) [PMID 25921289]; SEC31A (IntAct/BioGRID) [PMID 25921289, 35384245].
NTRK1 interacts with SEC61A1 (IntAct/BioGRID) [PMID 25921289, 35384245]; SEC63 (BioGRID) [PMID 25921289]; SEL1L (BioGRID) [PMID 25921289]; SENP3 (BioGRID) [PMID 25921289]; SEPTIN2 (BioGRID) [PMID 25921289]; SEPTIN9 (BioGRID) [PMID 25921289]; SERBP1 (BioGRID) [PMID 25921289]; SERPINB6 (BioGRID) [PMID 25921289]; SERPINH1 (IntAct/BioGRID) [PMID 25921289, 35384245]; SET (BioGRID) [PMID 25921289]; SEZ6L2 (BioGRID) [PMID 25921289]; SF1 (BioGRID) [PMID 25921289]; SF3A1 (BioGRID) [PMID 25921289]; SF3A3 (BioGRID) [PMID 25921289]; SF3B1 (BioGRID) [PMID 25921289]; SF3B2 (BioGRID) [PMID 25921289]; SF3B3 (BioGRID) [PMID 25921289]; SFN (BioGRID) [PMID 25921289]; SFPQ (BioGRID) [PMID 25921289]; SFSWAP (BioGRID) [PMID 25921289]; SFXN1 (BioGRID) [PMID 25921289]; SFXN3 (BioGRID) [PMID 25921289]; SFXN4 (IntAct/BioGRID) [PMID 35384245]; SGPL1 (BioGRID) [PMID 25921289]; SGSM3 (BioGRID) [PMID 17267689].
NTRK1 interacts with SH2B1 (BioGRID/HPRD) [PMID 9856458, 10708759]; SH2B2 (BioGRID/HPRD) [PMID 9856458, 25921289]; SH3PXD2A (BioGRID) [PMID 25921289]; SH3PXD2B (BioGRID) [PMID 25921289]; SHC1 (BIND/IntAct/BioGRID/HPRD) [PMID 8155326, 8183561, 8226808, 8577769, 8610109, 9856458 and 6 more]; SHC2 (HPRD) [PMID 12006576]; SHC3 (BioGRID/HPRD) [PMID 9507002, 25921289]; SHC4 (BioGRID) [PMID 28213521]; SHMT2 (BioGRID) [PMID 25921289]; SHTN1 (BioGRID) [PMID 25921289]; SIN3A (BioGRID) [PMID 25921289]; SKIC2 (BioGRID) [PMID 25921289]; SKIC3 (BioGRID) [PMID 25921289]; SLC12A2 (BioGRID) [PMID 25921289]; SLC16A1 (BioGRID) [PMID 25921289]; SLC19A1 (IntAct/BioGRID) [PMID 35384245]; SLC1A5 (IntAct/BioGRID) [PMID 25921289, 35384245]; SLC25A1 (BioGRID) [PMID 25921289]; SLC25A10 (BioGRID) [PMID 25921289]; SLC25A11 (BioGRID) [PMID 25921289]; SLC25A13 (BioGRID) [PMID 25921289]; SLC25A22 (IntAct/BioGRID) [PMID 25921289, 35384245]; SLC25A3 (IntAct/BioGRID) [PMID 25921289, 35384245]; SLC25A5 (IntAct/BioGRID) [PMID 25921289, 35384245]; SLC25A6 (IntAct/BioGRID) [PMID 25921289, 35384245].
NTRK1 interacts with SLC27A4 (BioGRID) [PMID 25921289]; SLC38A1 (IntAct/BioGRID) [PMID 35384245]; SLC39A7 (IntAct/BioGRID) [PMID 35384245]; SLC3A2 (BioGRID) [PMID 25921289]; SLC4A1AP (BioGRID) [PMID 25921289]; SLC4A7 (IntAct/BioGRID) [PMID 25921289, 35384245]; SLC5A9 (IntAct/BioGRID) [PMID 35384245]; SLC6A15 (IntAct/BioGRID) [PMID 35384245]; SLC7A2 (IntAct/BioGRID) [PMID 35384245]; SLK (BioGRID) [PMID 25921289]; SMARCA1 (BioGRID) [PMID 25921289]; SMARCA4 (BioGRID) [PMID 25921289]; SMARCA5 (BioGRID) [PMID 25921289]; SMARCAD1 (BioGRID) [PMID 25921289]; SMARCAL1 (BioGRID) [PMID 25921289]; SMARCC1 (BioGRID) [PMID 25921289]; SMARCC2 (BioGRID) [PMID 25921289]; SMARCD1 (BioGRID) [PMID 25921289]; SMARCD2 (BioGRID) [PMID 25921289]; SMC1A (BioGRID) [PMID 25921289]; SMC2 (BioGRID) [PMID 25921289]; SMC3 (BioGRID) [PMID 25921289]; SMC4 (BioGRID) [PMID 25921289]; SMC6 (BioGRID) [PMID 25921289]; SMCHD1 (BioGRID) [PMID 25921289].
NTRK1 interacts with SMCR8 (BioGRID) [PMID 25921289]; SMG8 (BioGRID) [PMID 25921289]; SMPD4 (BioGRID) [PMID 25921289]; SMS (BioGRID) [PMID 25921289]; SND1 (BioGRID) [PMID 25921289]; SNRNP200 (BioGRID) [PMID 25921289]; SNRNP70 (BioGRID) [PMID 25921289]; SNRPA (BioGRID) [PMID 25921289]; SNRPN (BioGRID) [PMID 25921289]; SNW1 (BioGRID) [PMID 25921289]; SNX1 (BioGRID) [PMID 25921289]; SNX17 (BioGRID) [PMID 23382219]; SNX2 (BioGRID) [PMID 25921289]; SNX27 (BioGRID) [PMID 23382219, 25921289]; SNX9 (BioGRID) [PMID 25921289]; SOCS2 (BioGRID) [PMID 29881947]; SORBS1 (BioGRID) [PMID 17548467]; SORD (BioGRID) [PMID 25921289]; SORT1 (IntAct/BioGRID) [PMID 21102451, 25921289]; SOS1 (BioGRID) [PMID 25921289]; SOS2 (BioGRID) [PMID 25921289]; SPAG9 (BioGRID) [PMID 25921289]; SPNS1 (IntAct/BioGRID) [PMID 35384245]; SPTAN1 (BioGRID) [PMID 25921289]; SPTBN1 (BioGRID) [PMID 25921289].
NTRK1 interacts with SPTLC1 (IntAct/BioGRID) [PMID 35384245]; SPTLC2 (BioGRID) [PMID 25921289]; SQSTM1 (IntAct/DIP/BioGRID/HPRD) [PMID 11244088, 12471037, 17389358, 18174161, 18457658, 25708205]; SRBD1 (BioGRID) [PMID 25921289]; SRC (BioGRID) [PMID 25921289]; SREK1 (BioGRID) [PMID 25921289]; SRGAP2 (BioGRID) [PMID 25921289]; SRM (BioGRID) [PMID 25921289]; SRP54 (BioGRID) [PMID 25921289]; SRP68 (BioGRID) [PMID 25921289]; SRP72 (BioGRID) [PMID 25921289]; SRPK1 (BioGRID) [PMID 25921289]; SRPK2 (BioGRID) [PMID 25921289]; SRPRA (IntAct/BioGRID) [PMID 25921289, 35384245]; SRPRB (BioGRID) [PMID 25921289]; SRRM1 (BioGRID) [PMID 25921289]; SRRM2 (BioGRID) [PMID 25921289]; SRRT (BioGRID) [PMID 25921289]; SRSF1 (BioGRID) [PMID 25921289]; SRSF10 (BioGRID) [PMID 25921289]; SRSF11 (BioGRID) [PMID 25921289]; SRSF2 (BioGRID) [PMID 25921289]; SRSF5 (BioGRID) [PMID 25921289]; SRSF6 (BioGRID) [PMID 25921289]; SRSF7 (BioGRID) [PMID 25921289].
NTRK1 interacts with SRSF9 (BioGRID) [PMID 25921289]; SSB (BioGRID) [PMID 25921289]; SSR1 (BioGRID) [PMID 25921289]; SSRP1 (BioGRID) [PMID 25921289]; ST13 (BioGRID) [PMID 25921289]; STAG2 (BioGRID) [PMID 25921289]; STAM (IntAct/BioGRID) [PMID 25921289, 35384245]; STAM2 (IntAct/BioGRID) [PMID 35384245]; STAT1 (BioGRID) [PMID 25921289]; STAT3 (BioGRID) [PMID 25921289]; STAT5B (BioGRID) [PMID 25921289]; STAU1 (BioGRID) [PMID 25921289]; STEAP3 (IntAct/BioGRID) [PMID 35384245]; STIM1 (IntAct/BioGRID) [PMID 35384245]; STIP1 (IntAct/BioGRID) [PMID 25921289, 35384245]; STK11IP (BioGRID) [PMID 25921289]; STOML2 (BioGRID) [PMID 25921289]; STRA6 (BioGRID) [PMID 25921289]; STRAP (BioGRID) [PMID 25921289]; STRIP1 (BioGRID) [PMID 25921289]; STRN (BioGRID) [PMID 25921289]; STRN3 (BioGRID) [PMID 25921289]; STRN4 (BioGRID) [PMID 25921289]; STT3A (BioGRID) [PMID 25921289]; STT3B (BioGRID) [PMID 25921289].
NTRK1 interacts with STUB1 (IntAct/BioGRID) [PMID 35384245]; STXBP1 (BioGRID) [PMID 25921289]; STXBP3 (BioGRID) [PMID 25921289]; SUCLA2 (BioGRID) [PMID 25921289]; SUGT1 (IntAct/BioGRID) [PMID 25921289, 35384245]; SUMO1P1 (IntAct/BioGRID) [PMID 35384245]; SUMO4 (BioGRID) [PMID 25921289]; SUN2 (BioGRID) [PMID 25921289]; SUPT16H (BioGRID) [PMID 25921289]; SUPT5H (BioGRID) [PMID 25921289]; SUPV3L1 (BioGRID) [PMID 25921289]; SV2A (BioGRID) [PMID 25921289]; SYMPK (BioGRID) [PMID 25921289]; SYNCRIP (BioGRID) [PMID 25921289]; SYNE1 (BioGRID) [PMID 25921289]; SYNE2 (BioGRID) [PMID 25921289]; SYNPO2 (BioGRID) [PMID 25921289]; SYT1 (BioGRID) [PMID 25921289]; SYT11 (BioGRID) [PMID 25921289]; SYT4 (BioGRID) [PMID 25921289]; TACC3 (BioGRID) [PMID 25921289]; TAF6 (BioGRID) [PMID 25921289]; TAF6L (BioGRID) [PMID 25921289]; TALDO1 (BioGRID) [PMID 25921289]; TANC1 (BioGRID) [PMID 25921289].
NTRK1 interacts with TAOK1 (BioGRID) [PMID 25921289]; TARDBP (BioGRID) [PMID 25921289]; TARS1 (BioGRID) [PMID 25921289]; TARS2 (BioGRID) [PMID 25921289]; TAX1BP1 (BioGRID) [PMID 25921289]; TBC1D10B (IntAct/BioGRID) [PMID 25921289, 35384245]; TBC1D15 (BioGRID) [PMID 25921289]; TBC1D4 (BioGRID) [PMID 25921289]; TBC1D5 (BioGRID) [PMID 25921289]; TBCB (BioGRID) [PMID 25921289]; TBCD (BioGRID) [PMID 25921289]; TBCE (BioGRID) [PMID 25921289]; TBK1 (BioGRID) [PMID 25921289]; TBL1XR1 (BioGRID) [PMID 25921289]; TBL2 (BioGRID) [PMID 25921289]; TBL3 (BioGRID) [PMID 25921289]; TBRG4 (BioGRID) [PMID 25921289]; TCAF1 (BioGRID) [PMID 25921289]; TCERG1 (BioGRID) [PMID 25921289]; TCF12 (BioGRID) [PMID 25921289]; TCF4 (BioGRID) [PMID 25921289]; TCOF1 (BioGRID) [PMID 25921289]; TCP1 (BioGRID) [PMID 25921289]; TECR (IntAct/BioGRID) [PMID 25921289, 35384245]; TELO2 (BioGRID) [PMID 25921289].
NTRK1 interacts with TEX10 (BioGRID) [PMID 25921289]; TFB2M (BioGRID) [PMID 25921289]; TFG (BioGRID) [PMID 25921289]; TFIP11 (BioGRID) [PMID 25921289]; TFRC (BioGRID) [PMID 25921289]; TGM1 (BioGRID) [PMID 25921289]; TGM3 (BioGRID) [PMID 25921289]; THADA (BioGRID) [PMID 25921289]; THOC2 (BioGRID) [PMID 25921289]; THOP1 (BioGRID) [PMID 25921289]; THRAP3 (BioGRID) [PMID 25921289]; THUMPD3 (BioGRID) [PMID 25921289]; THYN1 (BioGRID) [PMID 25921289]; TIA1 (BioGRID) [PMID 25921289]; TIMELESS (BioGRID) [PMID 25921289]; TIMM44 (BioGRID) [PMID 25921289]; TIPRL (BioGRID) [PMID 25921289]; TJP1 (BioGRID) [PMID 25921289]; TKT (BioGRID) [PMID 25921289]; TLE3 (BioGRID) [PMID 25921289]; TLK2 (BioGRID) [PMID 25921289]; TLN1 (BioGRID) [PMID 25921289]; TMEM131 (BioGRID) [PMID 25921289]; TMEM132A (BioGRID) [PMID 25921289]; TMEM33 (BioGRID) [PMID 25921289].
NTRK1 interacts with TMEM43 (BioGRID) [PMID 25921289]; TMEM59 (BioGRID) [PMID 25921289]; TMOD1 (BioGRID) [PMID 25921289]; TMPO (BioGRID) [PMID 25921289]; TMX3 (BioGRID) [PMID 25921289]; TNK2 (BioGRID) [PMID 23598414]; TNKS1BP1 (BioGRID) [PMID 25921289]; TNPO1 (BioGRID) [PMID 25921289]; TNPO2 (BioGRID) [PMID 25921289]; TNPO3 (BioGRID) [PMID 25921289]; TOM1 (BioGRID) [PMID 25921289]; TOMM70 (BioGRID) [PMID 25921289]; TONSL (BioGRID) [PMID 25921289]; TOP1 (BioGRID) [PMID 25921289]; TOP2B (BioGRID) [PMID 25921289]; TOP3A (BioGRID) [PMID 25921289]; TOR1AIP1 (BioGRID) [PMID 25921289]; TPGS1 (IntAct/BioGRID) [PMID 35384245]; TPI1 (BioGRID) [PMID 25921289]; TPM3 (BioGRID) [PMID 25921289]; TPM4 (BioGRID) [PMID 25921289]; TPP2 (BioGRID) [PMID 25921289]; TPR (BioGRID) [PMID 25921289]; TPTE (IntAct/BioGRID) [PMID 28065597]; TRA2A (BioGRID) [PMID 25921289].
NTRK1 interacts with TRA2B (BioGRID) [PMID 25921289]; TRAF4 (BioGRID) [PMID 29715200]; TRAF6 (BioGRID/HPRD) [PMID 16246731, 18457658, 25708205]; TRAP1 (BioGRID) [PMID 25921289]; TRAPPC11 (BioGRID) [PMID 25921289]; TRAPPC12 (BioGRID) [PMID 25921289]; TRAPPC8 (BioGRID) [PMID 25921289]; TRAPPC9 (BioGRID) [PMID 25921289]; TRIM13 (HPRD) [PMID 15024033]; TRIM24 (BioGRID) [PMID 25921289]; TRIM28 (BioGRID) [PMID 25921289]; TRIM33 (BioGRID) [PMID 25921289]; TRIM46 (BioGRID) [PMID 25921289]; TRIO (BioGRID) [PMID 25921289]; TRIP13 (BioGRID) [PMID 25921289]; TRIP4 (BioGRID) [PMID 25921289]; TRMT10C (BioGRID) [PMID 25921289]; TRMT1L (BioGRID) [PMID 25921289]; TRMT6 (BioGRID) [PMID 25921289]; TSC2 (BioGRID) [PMID 25921289]; TSG101 (BioGRID) [PMID 25921289]; TSR1 (BioGRID) [PMID 25921289]; TTC27 (BioGRID) [PMID 25921289]; TTC28 (BioGRID) [PMID 25921289]; TTI1 (BioGRID) [PMID 25921289].
NTRK1 interacts with TTK (BioGRID) [PMID 25921289]; TTLL12 (BioGRID) [PMID 25921289]; TTN (IntAct/BioGRID) [PMID 25921289, 35384245]; TUBA1A (BioGRID) [PMID 25921289]; TUBA8 (BioGRID) [PMID 25921289]; TUBB (BioGRID) [PMID 25921289]; TUBB2B (BioGRID) [PMID 25921289]; TUBB3 (BioGRID) [PMID 25921289]; TUBB4B (BioGRID) [PMID 25921289]; TUBB6 (IntAct/BioGRID) [PMID 35384245]; TUBG1 (BioGRID) [PMID 25921289]; TUBGCP2 (BioGRID) [PMID 25921289]; TUBGCP3 (BioGRID) [PMID 25921289]; TUBGCP5 (BioGRID) [PMID 25921289]; TUBGCP6 (BioGRID) [PMID 25921289]; TUFM (BioGRID) [PMID 25921289]; TWF1 (BioGRID) [PMID 25921289]; TXLNA (BioGRID) [PMID 25921289]; TXLNG (BioGRID) [PMID 25921289]; TXN (BioGRID) [PMID 25921289]; TXNDC5 (BioGRID) [PMID 25921289]; TXNL1 (BioGRID) [PMID 25921289]; TXNRD1 (BioGRID) [PMID 25921289]; U2AF1 (BioGRID) [PMID 25921289]; U2AF2 (BioGRID) [PMID 25921289].
NTRK1 interacts with U2SURP (BioGRID) [PMID 25921289]; UBA1 (BioGRID) [PMID 25921289]; UBA2 (BioGRID) [PMID 25921289]; UBA52 (HPRD) [PMID 16701206]; UBA6 (BioGRID) [PMID 25921289]; UBAP2 (BioGRID) [PMID 25921289]; UBAP2L (BioGRID) [PMID 25921289]; UBB (HPRD) [PMID 16701206]; UBC (BioGRID/HPRD) [PMID 16701206, 25921289]; UBE2O (BioGRID) [PMID 25921289]; UBE3A (BioGRID) [PMID 25921289]; UBE3C (BioGRID) [PMID 25921289]; UBE4A (BioGRID) [PMID 25921289]; UBE4B (BioGRID) [PMID 25921289]; UBIAD1 (IntAct/BioGRID) [PMID 35384245]; UBQLN1 (BioGRID) [PMID 25921289]; UBQLN2 (BioGRID) [PMID 25921289]; UBR1 (BioGRID) [PMID 25921289]; UBTF (BioGRID) [PMID 25921289]; UBXN7 (BioGRID) [PMID 25921289]; UCHL1 (BioGRID) [PMID 25921289]; UCHL5 (BioGRID) [PMID 25921289]; UFL1 (BioGRID) [PMID 25921289]; UGDH (BioGRID) [PMID 25921289]; UGGT1 (BioGRID) [PMID 25921289].
NTRK1 interacts with UGP2 (BioGRID) [PMID 25921289]; UHRF1 (BioGRID) [PMID 25921289]; ULK1 (IntAct/DIP) [PMID 17389358]; UNC45A (BioGRID) [PMID 25921289]; UNC5B (BioGRID) [PMID 25921289]; UNC5C (BioGRID) [PMID 25921289]; UNK (BioGRID) [PMID 25737280]; UPF1 (BioGRID) [PMID 25921289]; UPF2 (BioGRID) [PMID 25921289]; UQCRC1 (BioGRID) [PMID 25921289]; UQCRC2 (BioGRID) [PMID 25921289]; URGCP (BioGRID) [PMID 25921289]; USO1 (BioGRID) [PMID 25921289]; USP10 (BioGRID) [PMID 25921289]; USP11 (BioGRID) [PMID 25921289]; USP14 (BioGRID) [PMID 25921289]; USP15 (BioGRID) [PMID 25921289]; USP19 (BioGRID) [PMID 25921289]; USP36 (BioGRID) [PMID 27445338]; USP39 (BioGRID) [PMID 25921289]; USP4 (BioGRID) [PMID 25921289]; USP47 (BioGRID) [PMID 25921289]; USP48 (BioGRID) [PMID 25921289, 33903120]; USP5 (BioGRID) [PMID 25921289]; USP6NL (IntAct/BioGRID) [PMID 35384245].
NTRK1 interacts with USP7 (BioGRID) [PMID 25921289]; USP8 (IntAct/BioGRID) [PMID 25921289, 35384245]; USP9X (BioGRID) [PMID 25921289]; UTP25 (BioGRID) [PMID 25921289]; VAC14 (BioGRID) [PMID 25921289]; VANGL1 (IntAct/BioGRID) [PMID 35384245]; VANGL2 (BioGRID) [PMID 25921289]; VAPA (BioGRID) [PMID 25921289]; VAPB (IntAct/BioGRID) [PMID 25921289, 35384245]; VARS1 (BioGRID) [PMID 25921289]; VAT1 (BioGRID) [PMID 25921289]; VAV2 (BioGRID) [PMID 25921289]; VCL (BioGRID) [PMID 25921289]; VCP (BioGRID) [PMID 25921289]; VCPIP1 (BioGRID) [PMID 25921289]; VDAC1 (BioGRID) [PMID 25921289]; VDAC2 (BioGRID) [PMID 25921289]; VDAC3 (BioGRID) [PMID 25921289]; VGF (BioGRID) [PMID 25921289]; VIM (BioGRID) [PMID 25921289]; VIRMA (BioGRID) [PMID 25921289, 29507755]; VPS11 (BioGRID) [PMID 25921289]; VPS16 (BioGRID) [PMID 25921289]; VPS18 (BioGRID) [PMID 25921289]; VPS26A (BioGRID) [PMID 25921289].
NTRK1 interacts with VPS26B (BioGRID) [PMID 25921289]; VPS33A (BioGRID) [PMID 25921289]; VPS33B (BioGRID) [PMID 25921289]; VPS35 (BioGRID) [PMID 25921289]; VPS35L (BioGRID) [PMID 25921289]; VPS39 (BioGRID) [PMID 25921289]; VPS45 (BioGRID) [PMID 25921289]; VPS50 (BioGRID) [PMID 25921289]; VPS51 (BioGRID) [PMID 25921289]; VPS52 (BioGRID) [PMID 25921289]; VPS8 (BioGRID) [PMID 25921289]; VTA1 (BioGRID) [PMID 25921289]; VWA8 (BioGRID) [PMID 25921289]; WAPL (BioGRID) [PMID 25921289]; WARS1 (BioGRID) [PMID 25921289]; WASF1 (BioGRID) [PMID 25921289]; WASF2 (BioGRID) [PMID 25921289]; WASHC2A (BioGRID) [PMID 25921289]; WASHC4 (BioGRID) [PMID 25921289]; WASHC5 (BioGRID) [PMID 25921289]; WASL (BioGRID) [PMID 25921289]; WBP11 (BioGRID) [PMID 25921289]; WDFY4 (IntAct/BioGRID) [PMID 35384245]; WDHD1 (BioGRID) [PMID 25921289]; WDR1 (BioGRID) [PMID 25921289].
NTRK1 interacts with WDR11 (BioGRID) [PMID 25921289]; WDR26 (BioGRID) [PMID 25921289]; WDR35 (BioGRID) [PMID 25921289]; WDR36 (BioGRID) [PMID 25921289]; WDR48 (BioGRID) [PMID 25921289]; WDR5 (BioGRID) [PMID 25921289]; WDR59 (BioGRID) [PMID 25921289]; WDR6 (IntAct/BioGRID) [PMID 25921289, 35384245]; WDR7 (BioGRID) [PMID 25921289]; WDR70 (BioGRID) [PMID 25921289]; WDR77 (BioGRID) [PMID 25921289]; WDR81 (BioGRID) [PMID 25921289]; WDR82 (BioGRID) [PMID 25921289]; WDR91 (BioGRID) [PMID 25921289]; WEE2-AS1 (BioGRID) [PMID 36168628]; WRN (BioGRID) [PMID 25921289]; WRNIP1 (BioGRID) [PMID 25921289]; WWP2 (BioGRID) [PMID 25921289]; XAB2 (BioGRID) [PMID 25921289]; XPNPEP1 (BioGRID) [PMID 25921289]; XPO1 (IntAct/BioGRID) [PMID 25921289, 35384245]; XPO4 (BioGRID) [PMID 25921289]; XPO5 (BioGRID) [PMID 25921289]; XPO7 (BioGRID) [PMID 25921289]; XPOT (BioGRID) [PMID 25921289].
NTRK1 interacts with XPR1 (BioGRID) [PMID 25921289]; XRCC1 (BioGRID) [PMID 25921289]; XRCC5 (BioGRID) [PMID 25921289]; XRCC6 (BioGRID) [PMID 25921289]; XRN1 (BioGRID) [PMID 25921289]; XRN2 (BioGRID) [PMID 25921289]; YARS1 (BioGRID) [PMID 25921289]; YBX1 (BioGRID) [PMID 25921289]; YME1L1 (IntAct/BioGRID) [PMID 25921289, 35384245]; YTHDC2 (BioGRID) [PMID 25921289]; YTHDF2 (BioGRID) [PMID 25921289]; YTHDF3 (BioGRID) [PMID 25921289]; YWHAB (BioGRID) [PMID 25921289]; YWHAE (BioGRID) [PMID 25921289]; YWHAG (BioGRID) [PMID 25921289]; YWHAH (BioGRID) [PMID 25921289]; YWHAQ (BioGRID) [PMID 25921289]; YWHAZ (BioGRID) [PMID 25921289]; ZC3H11A (BioGRID) [PMID 25921289]; ZC3H15 (BioGRID) [PMID 25921289]; ZC3H18 (BioGRID) [PMID 25921289]; ZC3H4 (BioGRID) [PMID 25921289]; ZC3H7A (BioGRID) [PMID 25921289]; ZC3HAV1 (BioGRID) [PMID 25921289]; ZCCHC8 (BioGRID) [PMID 25921289].
NTRK1 interacts with ZDHHC6 (IntAct/BioGRID) [PMID 35384245]; ZKSCAN1 (BioGRID) [PMID 25921289]; ZNF146 (IntAct/BioGRID) [PMID 35384245]; ZNF207 (BioGRID) [PMID 25921289]; ZNF316 (BioGRID) [PMID 25921289]; ZNF497 (BioGRID) [PMID 25921289]; ZNF574 (BioGRID) [PMID 25921289]; ZNF598 (BioGRID) [PMID 25921289]; ZNF609 (BioGRID) [PMID 25921289]; ZNF629 (BioGRID) [PMID 25921289]; ZPR1 (BioGRID) [PMID 25921289]; ZSWIM8 (BioGRID) [PMID 25921289]; ZW10 (BioGRID) [PMID 25921289]; ZYG11B (BioGRID) [PMID 25921289].
NTRK1 is in a complex with GIPC1 (CORUM) [PMID 11251075]; NGF (CORUM) [PMID 10490030]; RGS19 (CORUM) [PMID 11251075].